ZNF93
Homo sapiens, Harmonizome dataset JASPAR Predicted Human Transcription Factor Targets 2025

zinc finger protein 93.  (NCBI Entrez Gene Database, 81931)

Link: https://ncbi.nlm.nih.gov/gene/81931
Set type: transcription factor
Association: target gene-transcription factor associations predicted using known transcription factor binding site motifs
Measurement: association by computational motif search

Genes (2500):
RNF213, ZNF367, TAF4, FBXO11, IRF2BP2, BEND7, MEX3D, SF1, BRD1, RANBP9, KRTAP4-12, ASTN2, PRKCA, HOXA13, NOVA2, TNS1-AS1, CARM1, CSNK2A2, IER5L, SLCO3A1, CHKA, CNIH3, KRTAP2-2, ZCCHC14, KRTAP4-3,
KRTAP2-3, PAH, RNF38, STK39, KRTAP4-4, PPP2R5C, USF2, ADNP, CNOT6L, TCERG1L, NPTXR, MCFD2, KDM7A, RORA, KRTAP4-6, CPLX1, KRTAP4-5, DCAF12L2, FOXI3, GIGYF1, KRTAP4-8, GUCY1A2, KLF16, KRTAP4-11, CDH2,
MAN1A2, JAG2, CDYL2, LRRC73, TMEM158, MNX1, ING3, FBXL17, GRSF1, KMT2C, LEPROT, RNF228, GPR27, ATXN2, KIAA1549, LONP1, KCNK9, GSG1L, GPR135, CUL3, UPP2, TSPYL2, GRID1, SP3, ZBTB2,
NOL4L, SDC3, EPB41L4B, ENTREP2, FGD1, RBPMS2, H4C15, ADCY8, SATB1, F8A3, JUND, FAM171A1, ACVR1, PDCD7, ADAMTS2, MED13L, RGPD2, FAM78B, USP48, NRG3, TMEM121B, SMURF2, NPDC1, SHISA8, RIMS4,
PWWP2B, VEGFC, THOC7, ADRB1, RYK, ZNF704, NKAIN2, EIF4G3, STRBP, INAFM2, NAP1L3, MFHAS1, NFIX, NCOA3, ZSWIM6, FOXO6, HIPK2, SETD2, PRTG, SFPQ, GSE1, LRRC26, LRRC4, MAN1C1, CEBPA,
HECTD4, ZNF521, NPAS2, SPPL3, RNF19B, PPP2R5E, AFF2, NCAM2, REV3L, PRKD2, FRAT2, TMEM132C, SAMD1, SLC30A1, SOX21, TMEM65, DGKI, MEMO1, SLTM, LINC02893, FOXD2, ADAMTS17, AKIRIN2, CDK17, ARV1,
KCNQ3, CHD6, FZD4, CCDC85C, RPS6KA3, PLXND1, CAMK2G, KRTAP5-7, PATZ1, THSD7A, LHFPL3, DNER, PURG, MYO19, ZC3H12C, BACH2, FNDC10, AFDN, ANKS1B, TSC22D1, BOD1L1, CELSR1, ATP6V1E2, CREBBP, LRP8,
GSPT1, SCAF4, FOXF1, XKR6, GSK3B, SOX3, EGLN1, CAMSAP1, GAS1, CACNA2D2, HEG1, SESTD1, TMEM52, SETD1B, COMMD3-BMI1, ANKH, KRTAP4-2, PRDM15, GRHL1, DLG5, CHST1, NXN, SOCS3, CDK9, ABCA3,
CHD7, PAQR9, LRRC37A3, HES5, MEIS3, KCNK12, PPHLN1, YAF2, PDZD4, CHRNA3, WDR53, GAREM1, RNF170, SETBP1, AGO2, N4BP2L1, CAMK2N2, UBE2QL1, PWWP2A, CDH4, CLSTN1, HCN2, AKAP17A, DACH1, CERS6,
MCTP1, KCNN3, GNAQ, REPS2, ZFP41, BCL6, CERS1, TGFB1, UBE2K, PANX2, IRX3, ARHGAP35, FBXW7, KCTD8, KRTAP4-1, MTUS2, RGPD3, EN2, KLF14, KPNA3, IFFO2, REPS1, DPEP3, CDK2AP1, DNAJC1,
TSPAN31, ZIC5, MXD4, FAM47E-STBD1, GAS6, ASH1L, MSTO1, DDHD1, PTPN12, CTXN1, SH3KBP1, SCARF2, GAREM2, NATD1, ANKRD52, SOS2, TET3, MTCL2, PHLDA1, EXOSC6, ADGRB2, KCNMA1, TIMP2, PPP1R9B, CFAP97,
CNOT6, ASPNAT, YBX3, TMEM238, IRX2, AGPAT3, CDKN1C, TSPY10, CLIC4, FAM193B, TTC13, NR2F6, WWC3, NAA38, PJA2, SLC9A7, ZNF318, ACOT7, BCL11B, PPP1CA, KAT2B, SEMA7A, DOCK7, LRRC47, LPCAT1,
ZNF652, B3GALT6, SYN1, DAZAP1, CACUL1, NUP43, FAM20A, SLIT3, IGFBPL1, WRN, TULP4, ATP6V0A2, ALX4, GPC5, BRD4, MGAT4B, FZR1, WWC2, CCN2, NCOR2, ZXDC, CTNNBIP1, ARFGEF1, NOTCH2NLB, SCO2,
NHSL1, GBX2, TMEM163, SEPHS1, MPP3, SLC25A6, RBFOX3, CAMSAP3, RBMS1, ZNF319, HSF5, RNF157, ANKRD13B, ANKRD44, KIAA2013, TRAF3, CTNND2, SPDYE10, HOOK3, CASKIN1, CAMK2N1, KLF3, PLCXD1, HCN4, ZFTRAF1,
PPP3CA, KLHL2, OBSL1, AKT3, HS3ST5, IRS4, RILPL1, IQSEC1, LINGO3, NETO1, SH3RF1, SYDE2, GLS2, PKDCC, SLC25A1, DLGAP3, FOXD1, PKDREJ, TAPT1, LRRC14, NRARP, ZFAND5, UBL3, NRG2, FREM3,
WDFY3, WNT4, ADCY5, PDZD2, RAP2A, ADAMTS8, PDE7A, NPPC, PCDHA4, SLC45A4, SYT3, ZNF423, SMIM10L2B, SAMD4B, TMEM150C, B3GAT2, MAP6, SMAD9, FAM120A, PLD5, DOCK3, IRS1, LMBR1, ZC3H7A, YTHDF1,
PPP1R13B, PRICKLE1, PIK3R1, CENPV, VAV3, E2F1, NKX2-4, SALL3, ARL4C, SEZ6, RNF208, CCDC71L, VAMP2, TMEFF2, NR1H2, NR3C2, TPGS1, TMCO1, CITED4, EPS15, ZNF804B, USP32, TXNDC16, HDAC4, SUMO2,
NDRG3, PPP6C, ZHX3, PHOSPHO1, FAM174C, EN1, MBTD1, METAP2, FAM131B, BOD1, PTPRN2, DUSP9, ZNF281, SRPK3, TMEM179B, H3C13, ZFPM1, METRNL, PTPRS, LONRF2, SFRP5, HAGH, FAHD1, REEP1, H1-0,
RNF103, SLIT2, RETREG1, XKR4, PRDM16, IRS2, TIRAP, PPAN-P2RY11, TMEM131, KCTD1, SLC18A3, PDLIM4, PITPNM3, SLC22A23, DLX2, CDC42BPB, KRTAP5-11, SCYGR2, ULK2, KALRN, PIK3R2, AGTPBP1, PGGHG, INTS1, EBF4,
TLL2, MAX, PITPNM2, TMEM245, BRAF, HAPSTR1, RCAN2, FAXC, CAMTA1, EIF4E3, ANKRD28, AUTS2, ABCC4, EFNA3, CACNG2, SCYGR6, POLR1D, GMFG, SPTLC2, PHIP, SLC16A2, CSNK1G2, POU3F1, TMEM187, MTA1,
SRMS, NEXMIF, C1QL3, TTC7B, GABBR2, OTUD5, PITX1, PTPRJ, MAPK11, BARHL2, EMX2, MSI1, TFAP4, CCZ1B, LGR4, NBPF10, PDE1B, ARPIN-AP3S2, NPRL3, PCDH1, ACVR1B, PCDHB16, CMTM4, NKX6-2, LPIN2,
WBP1, MLLT1, PLBD1, UBE2M, FYN, REEP5, TVP23C-CDRT4, ZZZ3, DCAF12L1, MAPK8IP3, CNOT7, SCYGR3, CACNA2D3, IHH, TCF15, ELAVL1, ZNF804A, COLGALT2, SOX18, FBXL14, TBKBP1, TMEM271, SEMA4D, WASL, PTTG1IP,
CASK, DRD4, PPTC7, ZNHIT1, RAB22A, NUTM2E, MVB12B, PRR18, CSMD2, DYNC1LI1, DENND5B, CPEB4, CPVL, CBFA2T2, TCFL5, ADRA2C, SERPINE2, APOB, TMEM59L, IRAK1, POPDC3, EGR4, IRF2, FAM50A, TAFA5,
NOVA1, RAPH1, KCNB1, HNRNPDL, PDE8B, SETD5, KMT2B, LHCGR, LENG9, PCDH10, LIN9, TBC1D10B, RNF145, KDELR2, DRAP1, NPIPA2, AFF4, TBC1D5, PPP2R2D, ATP2B1, PPP2R3B, CUX2, PRSS12, RASA2, TACSTD2,
DISP2, KCNA7, AXIN1, KDM2A, APBA1, EHMT1, PLEC, REEP2, FBN1, SLC52A2, KCTD12, PLPP4, SLC38A1, SHB, HS3ST6, LETM1, LCORL, SCYGR4, SCYGR7, ADGRA3, NACC2, H1-10, LMTK1, KCNB2, POLGARF,
ZNF713, MAP2K2, MAGI2, FGD4, GOLGA8M, FAM120C, ZFR, AMMECR1L, NBEA, BARX1, SHC2, PLEKHA7, RAB5A, DNAJC5, BMPR1B, GLIS1, GSKIP, ZZEF1, UBQLN1, ARFGEF3, PPP2R2C, TSC22D2, KRTAP5-4, AP1S2, MAPK9,
PANK1, TENM2, FKBP8, B4GALT5, RFNG, ATMIN, PKD1, PDGFB, KCNK3, UBE2O, NBPF26, BRD3, KANSL1L, NLK, ITPK1, CHCHD7, STK24, CHST2, ITPR2, KCNA3, CABP4, MYL11, DNAAF9, SAE1, KCND3,
PTPRD, HECW2, HCFC1, ZMAT1, SLC12A2, BRSK2, SCYGR8, FAM53B, SERTAD2, ENOPH1, FZD9, PMM1, USP34, PPM1H, NOTCH3, RECQL4, FSCN1, CCNI, GOLPH3, GINS1, CUX1, PROK2, PIP4P2, HTR7, ELOF1,
CCDC166, GLG1, ZIC2, SLC15A4, RC3H1, BCORL1, TCF3, SCRN1, JAZF1, POPDC1, PXDNL, RAPGEF1, EOMES, PAXIP1, HERC1, TMEM132B, MLLT3, ENOX1, LGI3, RING1, ANK1, ZNF860, CHSY1, CHIC2, TTLL11,
MAP7, PRKACG, GFOD1, CD302, CTBS, PBX3, RPL7, PRICKLE4, MUC6, CCNK, MYH9, SCRIB, MAFA, ZNF503, EEIG2, THBD, AP3D1, CABLES2, ATL3, ZNF703, LTBP3, BCL7B, KSR1, USP27X, GDNF,
VCP, DOK7, INSYN2A, MRPL40, BEAN1, LRP11, DOCK11, TRIM33, TMEM80, SCYGR1, PERP, SDCCAG8, UCMA, HMX3, CENPB, CACNA1G, RIMS2, ACE, PGBD5, ACTN4, RPS6KA1, RNF152, PUSL1, RHEB, MYCBP2,
NETO2, BBS9, SHROOM1, FAM168A, GSC2, ENAH, CUEDC1, COL12A1, PIP4K2A, ENPP1, RRBP1, USP42, CELF5, RNF130, CBL, KRTAP10-3, RAI2, FIGNL2, LIMD2, LSM14B, ETF1, IGFBP7, VPS9D1, PAWR, CHST8,
TTLL8, EFCAB14, CORO1B, XPO7, SPG7, ANKRD11, TRPC3, SOWAHB, MDGA2, CRTAC1, SFTPC, KDSR, VPS37A, PARP12, SMARCC2, FBXL3, NKX1-1, AP3B2, PGPEP1, GATAD2B, NCS1, DOC2B, KRTAP5-2, TBC1D13, KLF13,
KIF21B, FZD8, PIGP, CSGALNACT1, ACAP2, TUSC1, KIF5B, SRPX, FAM246A, MFSD6, EEIG1, SETD3, DHFR, LY6H, UACA, TPRG1L, TMEM229A, DUSP2, HOXD10, TANC1, OLFM3, AMFR, U2SURP, GRTP1, RRP1B,
LIX1L, SPPL2A, NUDT4B, MEGF9, FUCA2, DSC3, MMP28, FTH1, UBE2L5, SCN1B, IL20RA, RAPGEF5, PPIL6, CYS1, HMX1, ZDHHC3, NOTCH2NLC, SHE, STAU1, TTC6, HOXA4, UBFD1, EARS2, SNX3, PARD3,
MAML3, NPHS1, CDC42BPA, CDC25B, SIRT1, HDAC9, ATP8A1, ABR, IGDCC3, ANP32A, TMEM185A, MMP16, RNF217, DFFB, MAP2K3, ST8SIA6, PHETA1, BICC1, LDOC1, MCC, IL15RA, DCLK1, ATP5ME, TMEM164, JAKMIP2,
CNNM4, JAKMIP1, TMED2, FAM135B, BEND6, PSME4, WT1, PKN1, TLNRD1, SORL1, MXRA7, JMJD1C, RSBN1, VEZF1, GTF2IRD2B, ROCK1, NUP153, EMILIN3, ZC3H12B, ZC4H2, BAZ1B, GCLM, MAF, DPEP2, CYP26B1,
GREB1L, LRRFIP1, EFNA5, PEAK1, NLGN1, YWHAG, RICTOR, TENT4A, BEND4, DBNDD1, PIAS4, ANKLE2, SCYGR10, DGKE, NCKAP1, GALNT15, TMEM253, GFRA3, B3GAT1, TBC1D2B, CAMSAP2, SH2D7, CIB2, IDH3A, SS18L1,
FAM171A2, ERN1, NTN4, MCL1, TTC3, DGAT1, TRIM67, ACTC1, FA2H, HNRNPC, SLC43A1, RAB12, PNCK, CACNA2D1, RFLNA, TPPP, SORCS1, TOP2B, ZNF362, ANKRD63, TRIM11, JSRP1, SLC6A8, LRP12, PHGDH,
SUCLG1, CADPS2, USP24, AGRN, SRSF12, ERC2, FNIP2, EXOC8, AKAP7, PCGF6, PRDM2, FBH1, PRKX, HDAC5, ZBTB21, MATN3, KAT6A, HMCN2, PTGER3, PROB1, RDX, RGPD6, GXYLT1, GNA13, CAMK1D,
GNA11, RNF24, KPNA4, DOCK9, VGLL3, SAMD14, TM9SF3, KIF1C, UBL4A, CACNA1B, MKRN1, CNNM3, KLRG2, SMAD7, ILKAP, XXYLT1, NALF1, CHN1, SHISA6, DNM1, TMEM132D, GPR152, ALPK3, NUP210, HNRNPU,
SPOPL, NUDT14, INHBB, HOXB2, H2AX, RTL5, RHOT1, USP6NL, GABPB1, CACNA1H, JAG1, CHAD, PLXNA3, SIAH2, KIF19, SAPCD2, COLEC11, SOCS4, LRP5, STRN4, POU4F2, PEBP4, CAPZB, ANKRD9, PKP4,
ABHD12, MCUR1, OTOP1, SGSH, LGI2, NUB1, GNPTAB, LRRC4B, RP9, BTBD1, HNRNPD, SDK1, FOXC1, FAM120B, UBE3A, PLD2, KIF13A, CHCHD10, MMP11, PABPC1, PABPC4, SLC7A1, HCN1, TOR1AIP2, PDGFA,
NUDT8, ANKRD36, ZMAT3, VAX1, PHLDA2, ARFRP1, PDLIM7, ABCB10, SEPTIN1, TMCC3, ZNF512B, SH3D19, SMIM29, PTPRT, DNPEP, SLC12A7, ARHGAP21, CCER1, PDZRN3, POU2AF1, KCNS2, UNKL, SAMD5, TP53INP1, TRIM62,
ZNF853, SEPTIN11, EZH2, NELFB, SAMD4A, LGALS12, FOXK1, TRIM47, EPOP, CCDC188, PBRM1, CLTCL1, TMEM276, ADCY9, KDM3B, VAV2, PABPN1, PRKD3, MROH1, RAB35, ENTPD2, SOWAHC, ANKS6, PEA15, CRY1,
CARNMT1, RALGPS2, CSNK1D, TARBP1, CYB5R3, CLTB, SELENON, FCHSD2, RAB6A, RND2, DLGAP4, RASGEF1C, PSIP1, LPCAT4, PEDS1, PLXNA2, ANKRD13D, HSF1, GLRX3, HYCC1, NDFIP1, AP5B1, BRF1, TMEM171, BCLAF3,
PLPP6, PRPSAP1, SSBP2, CACNG7, TTBK2, CLIP1, HS3ST4, FAM78A, DR1, UGCG, TRIM17, PIP4K2B, PDF, ZNF618, STX1A, CTDSPL, HS2ST1, MAP4K2, NALCN, C2CD2, MTMR12, PNMA1, H3C7, SLC25A13, UBE2Z,
IFT54, MAP6D1, ARF3, ALOX5, ZBTB44, OGFOD3, SIGLEC11, KRTAP10-1, NSMCE4A, MPRIP, CDCA5, ZFPL1, PCNX1, FZD2, SLC9A2, FBXL20, NKX3-2, FXR2, MARCHF3, NRAS, MARK4, HNF4G, TMC6, PIK3CB, DLGAP1,
PIANP, STX1B, RNASEH2A, BCL2, MAP3K4-AS1, APCDD1, DENND4B, KIAA1191, NRSN1, BLMH, SRRM2, DRC4, KCNC1, TRIB2, RIMBP3C, FHIP1A, KCNIP4, SLC27A6, NAA30, DENND6B, UCK2, NDUFC1, MAGED4, PPM1G, BAD,
CHPF, DCBLD2, ADAMTS9, C1QL2, MYO9B, ABHD15, IGF1R, BNIP2, CDK4, TMEM200C, NELL1, SPAG4, SPRED2, GTPBP6, APLN, PYGO1, MCU, ZFP36L2, KANK2, ARL10, FRMPD1, ZNF609, ZYX, VCPIP1, IRX4,
RHBDL1, TMEM255B, TMDD1, HOMER1, ITM2C, TCEA2, ZNF697, SHISA7, ANKRD18B, EFNB2, TMEM192, TP53I11, EIF5A2, NUBP2, TALDO1, ETNK2, AMPH, GALNT10, ARID4B, BACE2, UTF1, ZBTB46, F8A1, F8A2, KHSRP,
KIAA1671, PI4KA, ADRA1D, ATP8B1, DVL1, SLC25A37, FANK1, DHX32, MYO5A, ADAMTS1, CRMP1, SLC25A23, VAT1, DOCK5, MARCHF4, UBE2Q1, ADAM11, ARHGAP32, LRRC8D, NRTN, C1QTNF5, DIRAS1, SORT1, TRIM7, STARD7,
STUB1, CHSY3, KCNE5, INPP5E, KIF13B, SENP3, AZIN2, PLA2R1, SRRM5, BHLHE23, SLC29A3, CEP104, RELN, CD248, TMEM178B, GPRIN1, CARMIL3, PHRF1, TMEM240, CDC34, NR2C2, RAB6B, DEXI, DNAJB14, SYCE1,
SLC2A13, SMPD2, CACNG5, TMEM131L, KMT5B, LSM14A, HES6, ARRDC1, RPRM, HRURF, SLC5A3, CHRDL2, KIF17, CYP51A1, UNC119B, CHEK2, SIGIRR, SEPTIN5, NKRF, XPO5, KLF4, ARK2C, ABTB3, WBP4, MEGF11,
VANGL1, SLC41A2, CNTN3, SAMTOR, PDK3, THOP1, ECHS1, HIVEP3, CBFB, LRRC38, STRN, TXNDC5, ENHO, FEM1C, POU4F1, KLHL13, RASA3, TMEM229B, OSBPL8, TERT, SCMH1, FAM53A, GAB2, RASL11B, SLC35E4,
KATNAL1, PTPN1, ELOVL5, SBNO1, LHB, CLSTN2, RPL30, DNMT3A, HMG20A, KMT2A, KLF15, GPSM1, PEX6, CDHR3, CLDN3, RSPO3, RIMBP3, PCNX2, SLC26A8, UPF1, KCNH1, KLHL29, MAP2K4, SEPSECS, EPHA8,
FSTL4, EIF4EBP2, PURA, CD93, SPAG8, DOCK10, ETV6, XPO4, FBXO33, SENP5, SIX4, LRIG1, CDAN1, NHLRC1, METAP1, PACS1, KRT85, CKB, SECISBP2L, CEBPD, NOL7, PPP6R1, TASOR, KATNB1, RECK,
CCNL2, CMIP, TMEM129, PARM1, ST6GAL2, MAFG, SMG1, PLPP1, PSMG2, POU3F2, STXBP5, RAB4B, VIPR2, PHF2, NECTIN4, SULT4A1, TNFRSF13C, ANKRD34B, LHX4, MMP17, MAFB, ANP32B, P2RY8, NDST3, BUB1B-PAK6,
HSDL1, DNAAF1, PLEKHH3, DCUN1D2, PRR3, TIGD3, MIER2, ELAVL3, ASAP1, DESI2, SNX29, NPIPB2, ATP6V0A1, UVRAG, PLA2G10, BTG1, ISOC1, MAPK1, SEMA6B, GAB3, PHAF1, AHCTF1, KCNA6, FMNL3, HOXA11,
RGS12, PPP1CC, CCDC102A, SARAF, BCAR3, MYB, CHAF1A, GRM5, CSTB, DUSP7, ELOVL2, TRIM36, GIT1, B4GALT1, BCL11A, TRAM1, MXD3, ERICH1, RSAD2, ZBTB25, CCDC78, NXPH3, TRAPPC3, AP1G1, ITSN2,
NSD3, CYB5D2, DDX51, NOC4L, KSR2, TRABD2B, CSMD1, TMEM25, APBB1, AP4E1, POTEI, BRD9, TRIP13, SOX1, RUNX1, TBC1D9, MMAB, ZXDA, TBC1D24, SMIM44, SCN5A, SPOCK2, HP1BP3, WIPF3, DCAF15,
C2CD4C, CTSF, AQP3, GIT2, ANK3, NOG, MARCHF10, ADPRS, ICMT, BRICD5, EGR3, MARK3, CORIN, MEX3B, ASCL2, DTNB, NID2, TACR1, GRK5, ISG15, HID1, RSPO4, FAM133A, PPP4C, GALNTL6,
SRCAP, CXCL2, MMD2, RAB11FIP4, MBD3L1, MAP3K9, CEP170, MESP1, SCRT1, ZBTB34, TP53BP2, PABPC1L2A, KCNH8, SERPINB8, MEGF6, CCNF, PDCD2, IPMK, CXCL3, MAP3K6, CFDP1, RNF166, CTU2, HOXC9, PDZD8,
PLXNB2, SLC22A3, MAP3K21, TTPA, FGFBP3, CXCL5, SUSD4, MED14, TRAPPC14, SH3BGRL, GFY, PTH2, GDE1, PDE5A, UNC5D, L3MBTL4, CFL2, KIF3C, MLDHR, ELF2, NECAB3, UTRN, PPP1R1A, PPP1R14B, SYNJ2,
CRACD, SGSM2, DNAJA2, RTBDN, BACE1, ZNF280D, SYP, RAB4A-AS1, NPHP3, UBE2G1, STRADA, MYO1E, YY1AP1, EPS15L1, SMARCA1, NUAK1, UTP18, UBAC1, VPS16, FAT3, RAB32, SLC44A1, OPLAH, POTEB3, TRIM71,
TELO2, EIF4EBP1, CNNM1, NIPBL, HABP4, SLCO4A1, HOXA2, MAU2, RARRES1, SEC16A, DLX1, LATS2, VPS54, CLEC1A, PRRX2, SCYGR5, MRPL41, NTRK3, UBR5, CBLN3, GOLM1, HES4, METTL8, NCOA1, HS3ST3A1,
PDAP1, ENTPD5, BBOF1, NEUROG1, SNX30, PHLDA3, NANOS1, VDAC1, VTI1B, GOT2, HSPD1, INPP5A, TTC9C, HNRNPUL2, DOK6, EGR1, SIX5, ADAMTS5, ZNRF3, SPIRE1, SHANK1, CHMP4B, PTK7, ZCCHC24, H2AC11,
ELL2, PREX1, TBX18, TTL, CENPX, PSMA7, TSHZ3, ATL2, RBX1, HAUS8, GMPS, MAP3K2, KCNH3, HERC3, XYLT1, FAHD2B, KCNAB3, MRPL20, EIF3G, TOX2, ATG4B, THAP4, SLC4A11, ADAMTS18, ATG2B,
PNMA3, HDGFL3, GALR2, TMEM47, SMAD2, PMPCA, ENTR1, ZNF260, OTUD4, PHF21A, VARS1, GALNT9, DUSP8, CHDH, ZNF32, RNF103-CHMP3, USP9X, FGF9, ALDH9A1, CFAP99, PDIA2, TLE5, BLACAT1, MAN1A1, SDC1,
DPYSL4, KCTD17, IZUMO4, AJAP1, FOXA2, NCOA2, IRF2BP1, GSR, PUS7, CRHR1, UBE2Q2, RNF126, SEC14L2, HOXC13, DIP2C, PASD1, FMN1, MOB3A, BSN, ACVR2A, FOXA1, BCAP31, BAIAP2L1, DMTN, ESCO1,
ATP5PD, NAT16, EPHA1, HS6ST1, ARHGEF3, SBNO2, TMX4, SCN4B, SLC66A1, GSC, LLGL1, SAP130, TEX9, BMP2K, RIPK2, GRIK4, TMEM117, MAPRE3, SNTA1, KRIT1, CREG2, GPRIN3, HPSE, EVI5L, SACK1G,
SRSF7, DLL4, RFTN1, ATP11B, OLFM2, BEND3, SYCP2, FOXF2, ITGA5, CBX4, PEDS1-UBE2V1, POU6F1, CRYL1, SCT, ELOVL7, DACT2, YWHAH, PACSIN1, INPP5F, DPP8, FAT1, NTNG2, SPRN, INO80, SLC39A13-AS1,
DGKK, PJA1, SAP30L, MAFK, TMEM40, RNASE7, KRTAP1-3, CEBPB, MKLN1, CNBP, TUBB4A, INTS15, SCGB3A1, ABI1, PSKH1, MAP3K1, DGKZ, SCARF1, ATP6AP1, PKN2, MMP1, ACAA2, MIER1, MTCL1, DEPDC1B,
SMARCB1, NEXN, KRTAP1-1, NAAA, ZNF232, L1CAM, TCEA1, TFAP2C, ZFYVE27, DRC11L, HAND2, VEGFB, TMEM44, FBXO41, MZT2A, MANF, SART1, GPX1, COL18A1, NAGLU, SMIM32, SPIN4, TRAPPC11, NAPRT, KLLN,
TMED7-TICAM2, CHST12, HSPA12A, PTAR1, CPSF1, TM9SF1, NR0B1, LOC390937, NIN, ST3GAL1, KDM1B, TPMT, NYAP1, ELOVL4, DNAJC3, ATP2A3, SLC35D1, PDS5A, KLHL11, PDPK1, ATP7A, PGK1, MAP3K7, PFKL, P2RX2,
ESYT1, ZC3H10, SIK3, KRTAP10-5, PPP3CB, PELI1, EFNA2, CELSR2, COCH, ATE1, MMS19, FBXL16, BRD7, SYT10, ADARB2, NRF1, RAB2A, NOL9, EIF4E1B, SNCB, ANO10, DMWD, NEFL, AK8, GLCCI1,
BPNT2, TOR2A, CDH23, ADAM23, GALNT18, TMED8, CDH24, FRRS1L, UBE2E1, HBEGF, GAPVD1, DNAJB5, PGAM4, TTLL9, DUSP15, SSX2IP, CTNNAL1, PKIA, KLHDC2, FANCA, PI4K2B, DST, CA8, GAS7, CADM4,
CAB39, SLC9A3, CGB8, CGB3, SEPTIN10, SOX12, DLX5, AGAP1, CD7, ERRFI1, GPR139, KARS1, NFYA, EXT1, DENND1B, ANKRD37, SANBR, KRT83, ORAI1, CLMN, CBLN1, RPL28, AK5, REST, ARHGAP9,
SCAI, RMC1, FRY, HHIP, BRINP1, EMC3, USP25, EOGT, CDH22, RGS11, SUGP2, ADGRG2, FBP1, ACBD3, PRKAG2, ZMIZ1, BMPR2, A4GALT, FOXP1, LRBA, FOXO1, NAPSA, IQGAP2, COL22A1, PDE9A,
TMEM170B, KRTAP10-2, CNRIP1, CRKL, TMEM151A, MRPL23, DCTD, FASN, RGS7, B3GLCT, B3GALNT2, RASGEF1A, ANKRD27, MARCKSL1, CRELD1, FAM193A, CXCL16, MRPL13, DIPK1A, BOP1, NALF2, COL2A1, FGFR1, TWIST2, TP73,
TIAM1, RAB3A, ATOX1, TMC7, OGA, COPG2, ALK, IRX5, ZBTB11, ANXA11, ADORA2B, UNC119, GCSH, CIMAP1B, CCSAP, YPEL3, ZNF385B, MYBL2, AMIGO1, ZBED4, ASF1B, RGS19, OPRL1, DPYSL3, EHMT2,
CNKSR3, AKR7A2, EFS, STXBP6, ADAMTS7, EXOC2, ST3GAL2, NGFR, ZC3HAV1L, ECPAS, ATRN, CADPS, FOXB2, LRRC58, USF3, SIRT2, PLAG1, SEMA3F, LAMA2, EEF1D, FNDC3A, TXNDC11, SMCO4, GRM4, LOC102724428,
SLC22A31, SCRT2, STRC, SPTBN2, HASPIN, OMP, PLCE1, ZBTB7A, ARHGAP17, ADSS1, NFE2L2, SHISA5, TRAPPC10, PNMA2, DIPK1B, STC1, PRKCB, KRTAP1-5, FOXS1, POU2F1, NNAT, PID1, ZCCHC3, FAM199X, ZNF558,
SPTBN1, XPO1, C1QL4, NUMBL, SEMA5A, CDIP1, EIF5AL1, UBTD1, NOC2L, SLC35D4, MPST, NOTCH1, PDIK1L, PTPN21, FBXW11, ABCC5, DNMT1, S1PR2, TESK2, REEP6, RIMS1, RABL6, PRIMA1, PXMP2, HACD1,
NEK4, EML5, ASMTL, ABCA2, VPS13B, SIN3B, LIN7A, DISP3, ENGASE, TAF10, CEP120, MINDY3, ERGIC1, LOXL4, BRD10, TTC9B, GYG1, ZBED5, CDON, KRT81, DMRTC1, TMEM182, SLC67A2, TLCD3A, RNF175,
RTN1, PTPN9, DHRS11, TMEM132A, KANSL1, FBXO36, PLEKHH1, FRMD1, ZNF641, RFX3, CCDC110, SCD5, MYO1D, HCRT, BICD2, RAB11FIP1, BBLN, ANKRD6, DNAI4, SHCBP1L, DDX28, CYRIB, TLN2, BAIAP2, PAXBP1,
TNFRSF11A, PMEPA1, TEX2, MAP1LC3B, ATP9B, AFTPH, WSCD2, GALP, OLA1, RAP1GAP, SLC25A40, ACTR2, BUD31, ANO9, GPC1, ZNFX1, PPP1R3B, REL, ARVCF, PAG1, ATAD2B, CPSF6, RHOD, RELL1, ZFP3,
TH, JPT2, CYFIP2, BEX2, FTCDNL1, PRELID1, RAB24, CATSPERD, IRX1, PXDN, HHEX, SERTAD1, NCBP2AS2, RHCG, CCDC92, KIF22, PLPPR3, RPUSD1, ENC1, CNIH1, RUFY2, TRIM35, PTK2B, TOM1L2, TFCP2L1,
AURKAIP1, TCTA, PCBP3, NFATC1, LEPROTL1, MAPRE2, EDIL3, ITGB8, KCND1, MAP3K15, CD8A, UCHL5, ZNF414, COA8, STOX2, TESC, SEC14L3, WEE2, DENND11, FLOT2, TUBB2A, P4HA1, LRFN4, SH3GLB2, ZNRF1,
SEC61A2, TLE1, TBL1Y, KCNQ2, IFNGR2, SOD2, TMEM185B, ZDHHC11B, ZMYM5, ELMO1, STK4, SUCLG2, RPS6KA5, PNMA8B, LHX6, NES, CTTNBP2, CCNO, LRRC10B, PROSER1, NHLRC3, NDUFAB1, IL11, SCLY, RTN4RL1,
SVEP1, ANKRD10, CPEB3, GATA2, PARD6B, MN1, IGF2BP2, COBL, HSDL2, HIC1, LPAR1, NMT2, SMARCA4, ARHGDIG, SRPK1, REV1, NME3, MCRIP1, KL, BIN1, CRAT, SEMA5B, AFAP1L1, NPRL2, STAT5B,
PABIR1, MORN1, TTYH3, KANTR, ZNF7, FBXO21, STK40, DUSP12, INS-IGF2, DBN1, INS, TOX3, TRIL, PTPRK, ARHGAP36, POLR2B, RSF1, SLC33A2, C1QL1, CD99, SNX13, BSG, TWIST1, RPL15, TRIM65,
AAMDC, MRPL18, TCP1, SLC1A2, PTPRA, FZD5, KCNC4, WEE1, FAF1, CDKN2C, GDPD5, SMAGP, PURB, ZNF746, APOE, TDRD10, GTF2A1, CIROP, NLRP3, SGPP2, MRGBP, TESMIN, ADCYAP1R1, ANKRD50, CORO2A,
CS, PRKACB, PAQR3, CDK8, CADM2, DPF1, RBM39, CCER2, SLC35F1, HOXB4, DCLK3, GATA5, ST8SIA2, BMP7, RPUSD4, SIRAL1, TMEM115, MED26, ADAM33, NKD1, FBXW8, FAM20B, SFTPB, CD163L1, SH3PXD2A,
ZBTB12, CHPF2, HNRNPF, RABEP1, RTL8B, CARD16, TMEM43, NKIRAS1, FGF3, SGPL1, PHTF1, AKT2, XKR7, PRKN, UBALD2, TSPAN12, HECTD1, SLC35E1, OTUD1, FNBP1, ITGB4, VKORC1L1, FBXO44, ZER1, TAL1,
NCK1, LMTK2, KCNK1, KRTAP1-4, EIF4G2, FAM117B, TRIM4, TDRD7, SSU72, CT47A7, CT47A4, CT47A3, CT47A2, CT47A1, CT47A9, CT47A8, CT47A6, CT47A5, CT47A12, CT47A11, CT47A10, SRPRA, BCCIP, OLIG3, KCNG1,
WAPL, MYO5C, TMEM50B, PIEZO2, PIP5K1B, CT47B1, USP5, ELAPOR2, FAM181B, ORC4, DDA1, ABHD8, LRCH3, PLAUR, TONSL, USP46, STK26, ZNF644, ATXN7L1, RAB31, FSTL1, MON2, C2CD4B, XRRA1, SPCS2,
HSPG2, DNAJC2, ERI3, RASA4B, GNAZ, FUCA1, VAX2, ZFP69, RSPO2, RBM24, CD47, BATF3, LEMD2, ACTN3, ZDHHC24, TNFRSF4, LDLRAD3, NT5C2, STUM, CPOX, TADA2A, INKA1, GPR101, FNDC3B, GGH,
GCC2, NEFH, ESYT2, CEP83, CGB1, PLD6, TMEM214, LRRC3B, ARF5, TTC31, CRTC3, PCDH7, FBXO5, TPBGL, GTPBP2, MAD2L1BP, SAR1B, ASPDH, JOSD2, POMZP3, CAVIN1, CDH12, GHDC, SMIM14, PRSS22,
CTDSP2, FBXO32, GARIN5A, HRH3, GRK2, ATP11A, KISS1R, SLC38A10, LNX1, RIMBP3B, LTO1, E2F2, CDK19, PPARD, PIP5K1C, KRTAP10-6, ACTA2, TUBA1B, UBE2L3, FGF20, PEMT, GREB1, PSME3, AKAIN1, COG1
